# L-arginine biosynthetic process

Organism: Danio rerio
Source: Gene Ontology annotations
Aspect: biological process
Evidence codes: IBA biological aspect of ancestor; IEA electronic annotation; ISS sequence or structural similarity

The chemical reactions and pathways resulting in the formation of arginine, 2-amino-5-(carbamimidamido)pentanoic acid.

Genes annotated directly (3):
- ass1 (argininosuccinate synthase 1): involved in, IEA; ISS; IBA
- nags (N-acetylglutamate synthase): involved in, IEA; IBA
- otc (ornithine transcarbamylase): involved in, IBA

Identifier: GO:0006526
Synonyms: arginine anabolism; arginine biosynthesis; arginine formation; arginine synthesis
Parent terms: is a arginine metabolic process; is a glutamate family amino acid biosynthetic process
